Pathway Commons Protein-Protein Interactions
Organism: Homo sapiens
Source: Harmonizome
Protein-protein interactions from low-throughput or high-throughput studies aggregated by Pathway Commons from the following databases: Reactome, NCI Pathways, PhosphoSite, HumanCyc, HPRD, PANTHER, DIP, BioGRID, IntAct, BIND, Transfac, MiRTarBase, Drugbank, Recon X, Comparative Toxicogenomics Database, and KEGG

ATM, NRF1, UBC, XRN2 (TIPARP; TCDD-inducible poly(ADP-ribose) polymerase. This gene encodes a member of the poly(ADP-ribose) polymerase superfamily. Studies of the mouse ortholog have shown that the encoded protein catalyzes histone poly(ADP-ribosyl)ation and may be involved in T-cell function. Alternative splicing results in multiple transcript variants. [provided by RefSeq, May 2010] (NCBI Entrez Gene Database, 25976))
NRF1 (GPR101; G protein-coupled receptor 101. The protein encoded by this gene is an orphan G protein-coupled receptor of unknown function. The encoded protein is a member of a family of proteins that contain seven transmembrane domains and transduce extracellular signals through heterotrimeric G proteins. [provided by RefSeq, Sep 2011] (NCBI Entrez Gene Database, 83550))
APP (R3HDML; R3H domain containing-like.  (NCBI Entrez Gene Database, 140902))
HTR1A (GPR26; G protein-coupled receptor 26.  (NCBI Entrez Gene Database, 2849))
YWHAB (GPR15; G protein-coupled receptor 15. This gene encodes a G protein-coupled receptor that acts as a chemokine receptor for human immunodeficiency virus type 1 and 2. The encoded protein localizes to the cell membrane. [provided by RefSeq, Nov 2012] (NCBI Entrez Gene Database, 2838))
MICOS10, NRF1, UBC (IBA57; IBA57, iron-sulfur cluster assembly homolog (S. cerevisiae).  (NCBI Entrez Gene Database, 200205))
ELAVL1, NRF1 (GPR180; G protein-coupled receptor 180. This gene encodes a protein that is a member of the G protein-coupled receptor superfamily. This protein is produced predominantly in vascular smooth muscle cells and may play an important role in the regulation of vascular remodeling. [provided by RefSeq, Jul 2008] (NCBI Entrez Gene Database, 160897))
UBC (FAM184B; family with sequence similarity 184, member B.  (NCBI Entrez Gene Database, 27146))
HNF4A (GPR146; G protein-coupled receptor 146.  (NCBI Entrez Gene Database, 115330))
UBC (GPR115; adhesion G protein-coupled receptor F4.  (NCBI Entrez Gene Database, 221393))
JAM2, RPL31, POLR1H (GPR20; G protein-coupled receptor 20.  (NCBI Entrez Gene Database, 2843))
CEACAM1, CEACAM6, FN1, ITGA5, ITGB1, ZNF16 (CEACAM8; carcinoembryonic antigen-related cell adhesion molecule 8.  (NCBI Entrez Gene Database, 1088))
CD14, NFATC1, NFATC2, NFATC3, NFATC4, TBC1D10C (PPP3R2; protein phosphatase 3, regulatory subunit B, beta.  (NCBI Entrez Gene Database, 5535))
